interleukin-1 receptor antagonist deficiency
Homo sapiens, Alliance of Genome Resources disease annotations

An autoinflammatory disease characterized by joint swelling and pain, pustular rash, oral mucosal lesions, and fetal distress that has material basis in homozygous mutation in the IL1RN gene on chromosome 2q14.

Identifier: DOID:0061225
Synonyms: autoinflammatory disease due to interleukin-1 receptor antagonist deficiency; Chronic recurrent multifocal osteomyelitis 2, with periostitis and pustulosis; CRMO2; deficiency of interleukin(IL)-1 receptor antagonist; Deficiency of Interleukin-1 Receptor Antagonist; deficiency of interleukin-1 receptor antagonist (DIRA)
Parent terms: is a autosomal recessive disease; is a chronic recurrent multifocal osteomyelitis; is a Hereditary Autoinflammatory Diseases; is a periostitis
Evidence codes: IAGP association of genotype and phenotype

Associated genes (1):
- IL1RN (interleukin 1 receptor antagonist): implicated, IAGP
